early-onset Parkinson's disease
Rattus norvegicus, Alliance of Genome Resources disease annotations

A Parkinson's disease characterized by onset of motor symptoms earlier than typically seen, usually prior to 50 years of age.

Identifier: DOID:0060894
Synonyms: early-onset Parkinson disease; young-onset Parkinson disease
Parent terms: is a Parkinson's disease
Child terms with annotated genes: Parkinson's disease 2 (2); Parkinson's disease 6 (5); Parkinson's disease 7 (1); Parkinson's disease 15 (1); Kufor-Rakeb syndrome (4); Parkinson's disease 19A (2); juvenile-onset Parkinson's disease (4); Parkinson's disease 23 (2); Parkinson's disease 20 (1); Parkinson's disease 25 (1)
Evidence codes: IEA electronic annotation

Associated genes (9):
- Fcho1 (FCH and mu domain containing endocytic adaptor 1): implicated via orthology, IEA based on Sgip1 (Dme)
- Fcho2 (FCH and mu domain containing endocytic adaptor 2): implicated via orthology, IEA based on Sgip1 (Dme)
- Park7 (Parkinsonism associated deglycase): implicated via orthology, IEA based on DJ-1α (Dme), dj-1β (Dme)
- Pink1 (PTEN induced kinase 1): implicated via orthology, IEA based on Pink1 (Dme), pink1 (Dre)
- Psen1 (presenilin 1): implicated via orthology, IEA based on Psn (Dme)
- Psen2 (presenilin 2): implicated via orthology, IEA based on Psn (Dme)
- Sgip1 (SH3GL interacting endocytic adaptor 1): implicated via orthology, IEA based on Sgip1 (Dme)
- Synj1 (synaptojanin 1): implicated via orthology, IEA based on unc-26 (Cel)
- Synj2 (synaptojanin 2): implicated via orthology, IEA based on unc-26 (Cel)

Further genes annotated to more specific terms (15):
Atp13a2 Atp13a3 Atp13a4 Atp13a5 Dnajc6 Fbxo7 Gak Mfn1 Mfn2 Mtfp1 Mul1 Prkn Ptpa Vps13a Vps13c
